# PMC10290283-biol-2022-0622-sm3.pdf-325-TCF7L1 TCF7L1

Organism: Homo sapiens
Source: Enrichr library Rummagene transcription factors
Set type: gene sets mined from supplementary tables of open-access papers
Resource: https://rummagene.com/

Genes (35):
- AARD (alanine and arginine rich domain containing protein)
- ADCK2 (aarF domain containing kinase 2)
- ADM2 (adrenomedullin 2)
- ANKDD1B (ankyrin repeat and death domain containing 1B)
- ARF1 (ARF GTPase 1)
- CARHSP1 (calcium regulated heat stable protein 1)
- CLEC10A (C-type lectin domain containing 10A)
- CLIC3 (CLIC family member 3)
- DCHS2 (dachsous cadherin-related 2)
- DCTN2 (dynactin subunit 2)
- DFFB (DNA fragmentation factor subunit beta)
- DNM2 (dynamin 2)
- LRRC36 (leucine rich repeat containing 36)
- OTC (ornithine transcarbamylase)
- PCYT2 (phosphate cytidylyltransferase 2, ethanolamine)
- PHF19 (PHD finger protein 19)
- PLEKHN1 (pleckstrin homology domain containing N1)
- PMS1 (PMS1 homolog 1, mismatch repair system component)
- POLR1C (RNA polymerase I and III subunit C)
- POP7 (POP7 ribonuclease P/MRP subunit)
- PRAG1 (PEAK1 related, kinase-activating pseudokinase 1)
- SCAI (suppressor of cancer cell invasion)
- SCO2 (synthesis of cytochrome C oxidase 2)
- SLAMF7 (SLAM family member 7)
- SLAMF8 (SLAM family member 8)
- SOCS3 (suppressor of cytokine signaling 3)
- SRP19 (signal recognition particle 19)
- SRPRA (SRP receptor subunit alpha)
- ST8SIA2 (ST8 alpha-N-acetyl-neuraminide alpha-2,8-sialyltransferase 2)
- TIE1 (tyrosine kinase with immunoglobulin like and EGF like domains 1)
- TNKS (tankyrase)
- TRIR (telomerase RNA component interacting RNase)
- TTLL4 (tubulin tyrosine ligase like 4)
- UBE2Z (ubiquitin conjugating enzyme E2 Z)
- UBR2 (ubiquitin protein ligase E3 component n-recognin 2)

Study: PMC10290283
